PMC7423983 F2
Homo sapiens, Enrichr library PFOCR Pathways 2023

Study: PMC7423983
Set type: genes read from a pathway figure of a published paper
Resource: https://pfocr.wikipathways.org/

Genes (11):
TLR4, TAB2, IL12B, FAS, TRAF6, IL10, HDAC3, IRS1, G6PC1, PCK1, SLK
